Organism: Mus musculus
Source: Gene Ontology annotations
Aspect: molecular function
Evidence codes: IDA direct assay; IEA electronic annotation

Genes annotated directly (1):
- Atp1a1 (ATPase, Na+/K+ transporting, alpha 1 polypeptide): enables, IDA (has input sodium(1+); has output sodium(1+)) PMID:23229519; IEA

Genes annotated directly: enables, IEA (5):
Atp4a, Atp1a4, Atp12a, Atp1a2, Atp1a3

Further genes annotated to more specific terms (5):
- Atp1b1 (ATPase, Na+/K+ transporting, beta 1 polypeptide)
- Atp1b2 (ATPase, Na+/K+ transporting, beta 2 polypeptide)
- Atp1b3 (ATPase, Na+/K+ transporting, beta 3 polypeptide)
- Atp4b (ATPase, H+/K+ exchanging, beta polypeptide)
- Cpox (coproporphyrinogen oxidase)

GO term: P-type potassium transmembrane transporter activity
Enables the transfer of a solute or solutes from one side of a membrane to the other according to the reaction: ATP + H2O + K+(out) = ADP + phosphate + K+(in).
Identifier: GO:0008556
Synonyms: ATP-dependent potassium transmembrane transporter activity; K+-transporting ATPase activity; potassium transmembrane transporter activity, phosphorylative mechanism; potassium transporting ATPase activity; potassium-transporting ATPase activity; potassium-uptake-ATPase activity
Parent terms: is a potassium ion transmembrane transporter activity; is a P-type ion transporter activity; is a ATPase-coupled monoatomic cation transmembrane transporter activity
Child terms with annotated genes: P-type sodium:potassium-exchanging transporter activity (9); P-type potassium:proton transporter activity (3)
